Chrysochloris asiatica: curated Gene Ontology annotations
Source: UniProt-GOA
Evidence codes: ISS sequence or structural similarity

NADH dehydrogenase (ubiquinone) activity (molecular function, GO:0008137)
- MT-ND4L (NADH-ubiquinone oxidoreductase chain 4L): enables, ISS

mitochondrial inner membrane (cellular component, GO:0005743)
- MT-CYB (Cytochrome b): located in, ISS
- MT-ND4L: located in, ISS

respiratory chain complex I (cellular component, GO:0045271)
- MT-ND4L: part of, ISS
